Organism: Homo sapiens
Source: ChEA3 tissue library, upper GI
Content: genes co-expressed with the factor in samples of this tissue

Co-expressed genes (300):
RP11-162G10.1, ZNF181, ZNF575, NBPF17P, ULK4P1, EEF1E1-BLOC1S5, CH17-53B9.2, PHB1P4, NUTF2P6, HUS1B, ZXDB, RPL7P44, CTB-47B8.1, AC098828.3, RPL23AP29, CLIC1P1, AP004290.1, SLC25A52, S100G, RP11-551L14.7, AL031664.1, AC007000.10, RP11-3K24.3, CTD-2528L19.4, RPS4XP9,
CTD-2587H24.1, RPL12P36, SIGLECL1, AC022182.2, RPL7P36, RPL22P19, RP11-471G13.5, RP11-133N21.7, C1DP1, ATP5PBP1, ATP6V0E1P1, SMIM15, TVP23CP1, OR7E109P, RPS20P33, A1CF, NUP210L, RP11-106M7.4, RP11-462B18.1, TRMT61A, UCP3, SCAND3P1, AC019050.1, UBE2V1P2, SLC47A1,
RP1-146I3.1, SIX2, CDC7, ADAMTS8, CT62, LNP1, RP11-22B23.1, COL6A4P2, RAB9A, ZNF816-ZNF321P, RP11-758I14.3, MRPL45, PON1, CNTNAP5, PMS2P7, GOLGA8T, SEPHS1, TRIM60P16, SNAPC2, RPL36AP33, PPP1R11, KAZALD1, DBIL5P, MAP7D3, SNTA1,
FHIP1B, ACR, RP1-272E8.1, ZBED10P, HAL, DCT, EYA4, FAM43A, USP45, FRG1BP, AL360294.1, RPL23AP77, PRPH2, RP11-55K22.2, PIGK, TMEM200A, PRAMEF17, MMP28, KCNK17, COASY, AL513412.1, RP11-434D2.9, ACBD6, CPSF1, ART5,
RBMXP4, STX16-NPEPL1, FBXL21P, RIC8A, RPL15P2, MTARC2, NBEAP1, TGIF2-RAB5IF, C10orf88, ANKHD1, C1GALT1C1L, OR7E55P, RPL15P18, CATSPER3, RPL21P11, BDH2, RP13-492C18.2, MPP2, STON2, OSGEP, PIN4P1, WNT10A, CDH8, ARFRP1, ZNF407,
RPL21P116, TMEM183A, RP11-465I4.3, DYRK1B, LINC03042, FAF2, RPL6P29, GTF3C4, FAM120AOS, RPS23, TREH, RPL12P28, CCDC174, RPS24P18, SMC1A, PIGO, TARS2, TAPBPL, KRI1, GNPDA1, NELL1, FARS2, RP11-264F23.1, H3C1, SMU1,
ZFP37, KIFAP3, BMP7, TMEM26, KRTAP3-1, CUL4B, LGALS14, LEP, AIFM2, SUGT1P3, PITPNC1, GTF2E2, GTF3C1, VPS26A, ACKR1, RP11-23E10.4, DDX23, SPDYE17, RP11-179H18.5, AL590762.6, SCARA3, NDUFA9, RHOBTB3, PKMP1, USP46,
RAB8A, SFR1, EPOR, MOCOS, GUCA1A, KIF14, IFT70B, WLS, TOPORSLP, PGAP6, FAM180A, SUMO4, TMEM170A, RASSF1, C1QTNF2, C8orf76, EIF3M, FSTL4, TBX1, RAB24, PPIC, TMSB4XP2, RP11-493E3.1, CTD-3092A11.1, AC069542.1,
ERI2, FAM229B, ZNF208, URM1, MS4A5, KNL1, AC115617.2, ZBTB2, ZNF653, B3GALT6, RP11-963H4.2, PATE2, TLK2, SHOC1, HNRNPF, PLXDC1, KCNK7, RP11-465B22.3, YJU2B, RPL12P33, CTH, TMEM191A, MED29, CEP70, ANKRD12,
APOF, BORCS7, LDHC, BX004987.1, MPLKIP, SIX4, SSC5D, PTPN1, CC2D2A, UBE2V2P3, PLBD2, TUBB8P9, XRN2, MOB2, PSMC1P12, RABIF, VRTN, RP11-49I11.3, ZMAT3, ZFP62, NOTCH2NLA, CEP131, PIP5K1A, FN1, UBAP1,
C11orf24, NDUFAF7, CNOT10, ZNF479, ARL9, KARS1, KISS1R, LYLDT1, RFPL4AP6, BRD7P6, GDF10, PHTF1, HSPD1P21, RP11-58A17.2, OR2X1P, OR4A43P, COX19, RPL12P22, AP000445.1, OR10G6, IL22, RP11-126O22.4, AMD1P2, RP11-768G7.1, RP11-526D8.11,
PCDHGB7, DOP1A, RP11-528A10.2, C5orf52, RHO, CIR1P2, ARHGAP42P3, ZNF92P2, RP3-510O8.3, OR10H3, PAGE3, PHF5A, OR4A7P, ROBO1, CTD-2073O6.1, CCDC54, RP11-359I18.1, NUDT18, RPL7P55, SNX18, MROH6, RP11-126O22.2, SLC17A4, RPL6P9, DEFB119

Transcription factor: ZFP69 (ZFP69 zinc finger protein)
